Organism: Mus musculus
Source: PanglaoDB
Organ: Immune system
Germ layer: Mesoderm

Canonical markers (48):
Braf Cd6 Cd8a Il7r Cd3d Cd3e Thy1 Lat Cd3g Clec2d Ccl5 Junb Ccr7 Icos Ifng Cxcr4 Dusp2 Lck Scart1 Cd81 Ccl20 Itk Il18r1 Ctsw Tnfrsf4
Trac Gzma Gzmk Cd69 Skap1 Cd2 Trbc2 Batf3 Trdc Cd247 Cd7 Lef1 Txk Cxcr6 Tcf7 Traf1 Ltb Cd52 Trdv4 Trbc1 Myb S100a4 Cd4

Other markers (48):
- Bcl2 (B cell leukemia/lymphoma 2)
- Ccl3 (C-C motif chemokine ligand 3)
- Ccl4 (C-C motif chemokine ligand 4)
- Ccl6 (C-C motif chemokine ligand 6)
- Ccr2 (C-C motif chemokine receptor 2)
- Cd160 (CD160 antigen)
- Cd28 (CD28 antigen)
- Cd8b1 (CD8 subunit beta 1)
- Cerk (ceramide kinase)
- Crem (cAMP responsive element modulator)
- Cytl1 (cytokine-like 1)
- Dkk3 (dickkopf WNT signaling pathway inhibitor 3)
- Fam110a (family with sequence similarity 110, member A)
- Fmnl1 (formin-like 1)
- Gdpd3 (glycerophosphodiester phosphodiesterase domain containing 3)
- Gem (GTP binding protein overexpressed in skeletal muscle)
- Gimap3 (GTPase, IMAP family member 3)
- Gimap5 (GTPase, IMAP family member 5)
- Gzmb (granzyme B)
- H2-Q7 (histocompatibility 2, Q region locus 7)
- H2-T3 (histocompatibility 2, T region locus 3)
- Hopx (HOP homeobox)
- Ifit3 (interferon-induced protein with tetratricopeptide repeats 3)
- Il2ra (interleukin 2 receptor, alpha chain)
- Il2rb (interleukin 2 receptor, beta chain)
- Klrb1 (killer cell lectin-like receptor subfamily B member 1)
- Lag3 (lymphocyte-activation gene 3)
- Maff (Maf bZIP transcription factor F)
- Mbd2 (methyl-CpG binding domain protein 2)
- Ms4a4c (membrane-spanning 4-domains, subfamily A, member 4C)
- Myo1g (myosin IG)
- Nabp1 (nucleic acid binding protein 1)
- Notch3 (notch 3)
- Pmch (pro-melanin-concentrating hormone)
- Ptpn22 (protein tyrosine phosphatase, non-receptor type 22 (lymphoid))
- Ptprcap (protein tyrosine phosphatase receptor type C polypeptide-associated protein)
- Pxdc1 (PX domain containing 1)
- Rhoh (ras homolog family member H)
- Rora (RAR-related orphan receptor alpha)
- S1pr4 (sphingosine-1-phosphate receptor 4)
- Satb1 (special AT-rich sequence binding protein 1)
- Sema6d (sema domain, transmembrane domain (TM), and cytoplasmic domain, (semaphorin) 6D)
- Septin1 (septin 1)
- Sh2d1a (SH2 domain containing 1A)
- Syt3 (synaptotagmin III)
- Tgif1 (TGFB-induced factor homeobox 1)
- Tnfaip3 (tumor necrosis factor, alpha-induced protein 3)
- Trgc1 (T cell receptor gamma, constant 1)

Cell type: T cells
